Phenotype: Fetal pyelectasis
Species: Homo sapiens
Database: Human Phenotype Ontology gene annotations
Description: Mild pyelectasis is defined as a hypoechoic spherical or elliptical space within the renal pelvis that measures at least 5mm and not more than 10 mm. The measurement is taken on a transverse section through the fetal renal pelvis using the maximum anterior-to-posterior measurement.
Identifier: HP:0010945
Synonyms: Fetal renal pelvic dilatation; Foetal pyelectasis; Foetal renal pelvic dilatation; Mild fetal hydronephrosis; Mild foetal hydronephrosis
Parent terms: is a Abnormal renal pelvis morphology; is a Fetal ultrasound soft marker; is a Abnormal fetal genitourinary system morphology
Child terms with annotated genes: Bilateral fetal pyelectasis (3)

Genes with this phenotype in their diseases (8):
- BNC2 (basonuclin zinc finger protein 2): Posterior urethral valve (ORPHA:93110, occasional)
- CDC42BPB (CDC42 binding protein kinase beta): Chilton-Okur-Chung neurodevelopmental syndrome (OMIM:619841, 1/14)
- CLCN3 (Cl-/H+ antiporter 3): neurodevelopmental disorder with hypotonia and brain abnormalities (OMIM:619512, 1/9)
- FGF13 (fibroblast growth factor 13): developmental and epileptic encephalopathy, 90 (OMIM:301058, 1/7)
- MYL9 (myosin light chain 9): megacystis-microcolon-intestinal hypoperistalsis syndrome 4 (OMIM:619365, 1/1)
- PI4KA (phosphatidylinositol 4-kinase alpha): polymicrogyria, perisylvian, with cerebellar hypoplasia and arthrogryposis (OMIM:616531, 2/3)
- TBCK (TBC1 domain containing kinase): hypotonia, infantile, with psychomotor retardation and characteristic facies 3 (OMIM:616900, 1/13)
- ZBTB18 (zinc finger and BTB domain containing 18): intellectual developmental disorder, autosomal dominant 22 (OMIM:612337, 1/1)

Further genes annotated to more specific terms (3):
- EMILIN1 (elastin microfibril interfacer 1)
- FH (fumarate hydratase)
- PIGA (phosphatidylinositol glycan anchor biosynthesis class A)
